abnormal synovial joint cavity morphology
Mus musculus, Mouse Genome Informatics, Mammalian Phenotype annotations of single-gene genotypes

any structural anomaly of the minute space enclosed by the synovial membrane and articular cartilages in a synovial joint; it is the site at which the articulating surfaces of the bones contact each other; it contains synovial fluid, a highly viscous, hyaluronic acid–rich fluid that lubricates the joint surfaces

Identifier: MP:0030865
Synonyms: abnormal articular cavity morphology; abnormal joint cavity morphology; abnormal synovial cavity of joint morphology; abnormal synovial space morphology
Parent terms: is a abnormal synovial joint morphology

Genes whose perturbation gives this phenotype (1):
- Ank (progressive ankylosis): Ank<ank>/Ank<ank> PMID:7276519
